# endoplasmic reticulum mannose trimming

Organism: Schizosaccharomyces pombe
Source: Gene Ontology annotations
Aspect: biological process
Evidence codes: IEA electronic annotation

Any protein alpha-1,2-demannosylation that takes place in the endoplasmic reticulum quality control compartment (ERQC).

Genes annotated directly (1):
- mnl1 (alpha mannosidase Mnl1): involved in, IEA

Identifier: GO:1904380
Synonyms: ER mannose trimming; ER protein alpha-1,2-demannosylation; protein alpha-1,2-demannosylation in endoplasmic reticulum; protein alpha-1,2-demannosylation in endoplasmic reticulum quality control compartment; protein alpha-1,2-demannosylation in ER; protein alpha-1,2-demannosylation in ER quality control compartment
Parent terms: is a protein alpha-1,2-demannosylation
